# negative regulation of secretion by cell

Organism: Rattus norvegicus
Source: Gene Ontology annotations
Aspect: biological process
Evidence codes: IEA electronic annotation; ISO sequence orthology

Any process that stops, prevents or reduces the frequency, rate or extent of secretion by cell.

Genes annotated directly (4):
- Gnao1 (G protein subunit alpha o1): involved in, IEA
- Il1b (interleukin 1 beta): involved in, IEA
- Vamp3 (vesicle-associated membrane protein 3): involved in, ISO
- Vamp8 (vesicle-associated membrane protein 8): involved in, ISO

Further genes annotated to more specific terms (212):
Mtnr1b, Htr1b, Rptor, Rab7a, Abcc8, Ceacam1, Drd4, Acsl4, Nmu, Asic1, Tspo, Pnkd, Nrg1, Mir199a2, Tacr2, Grm7, Sytl4, Il1rn, Npvf, Ptpn11, Crhr1, Lep, Gnaq, Fam3d, Maob,
Mir93, Cry1, Ucn2, Nucb2, Igfbp3, Cd200, Npy, Gabbr1, Syt4, Syt1, Pparg, Adra2a, Gnai1, Ghrl, Npy1r, Irs1, Stxbp3, Ccr2, Kalrn, Pou5f1, Mir19b2, Il12b, Sirt4, Chga, Rsad2,
Il11, Nckap1l, Fgf23, Septin5, Cyp51, Sstr1, Pim3, Srebf1, Anxa1, Tbc1d1, ENSRNOG00000066432, Entpd1, Nme4, Nmb, Frmd4a, Trim9, Pde3b, Nos1, Edn1, Uts2, Sirt1, Adra2c, Trh, Kcnb1, Rhbdf2,
Vsnl1, Kcnj11, Drd3, Rab11fip5, Sstr3, Cry2, Inha, Gal, Ccn3, Midn, Il1rapl1, Mir30c1, Il6, Gck, Crhbp, Eny2, Abr, Cdk5, Edn3, Srrm3, Kcnk9, Hadh, Hmgcr, Gja1, Ghsr,
Agtr2, Gnaz, Oprk1, Cd300a, Il13ra2, Inhbb, Pde1c, Crhr2, Lif, Spi1, Mir146a, Htr7, Anxa5, Ppp1r9a, Ifnb1, Bcr, Nr1h3, Edn2, Mir30c2, RT1-CE5, Mup4l1, Atp5pf, Rap1a, Tnfrsf1b, Cnr1,
Npy5r, Notch1, Osm, Vps4b, Braf, P2ry12, Neo1, Stxbp5l, Adora1, Foxo1, Jagn1, Ucp2, Syt11, Epha5, Pfkl, C5, Ndufaf2, Hmox1, Ptpmt1, Ptgs1, Map4k4, Pde4c, Tp53, Rest, Kcnq1,
Ucn, Fmr1, Rab11fip1, Fkbp1b, Ptger3, Bmp8a, Nf1, Nmur1, Myo5a, Cd84, Madd, Hrh3, Oxct2a, Tnfrsf1a, Mir19a, Drd2, Hdac1, Il12a, Prkn, Htr6, Idua, Ggcx, Lgals5, Rap1b, Acvr1c,
Oprm1, Cartpt, Adtrp, Gnai2, Prkg1, Abat, Ppp3ca, Snca, Slc30a1, Pde8b, Npff, Mtnr1a, Adipoq, Foxf1, Atp9a, ENSRNOG00000063623, Psmd9, Rhbdf1, Tcp11, Mir19b1, Fst, Sergef, F2r, Idh2, Erp29,
Ins2, Apoe, Sstr2, Rab33b, Rabgef1, Ffar4, Crh, P2ry1, Klf7, Cbarp, Srcin1, Rab11fip3

Identifier: GO:1903531
Synonyms: down regulation of cellular secretion; down regulation of secretion by cell; down-regulation of cellular secretion; down-regulation of secretion by cell; downregulation of cellular secretion; downregulation of secretion by cell
Parent terms: is a negative regulation of cellular process; is a negative regulation of secretion; is a regulation of secretion by cell
Regulates: negatively regulates secretion by cell
Child terms with annotated genes: negative regulation of extracellular matrix constituent secretion (4); negative regulation of glutamate secretion (9); negative regulation of serotonin secretion (6); negative regulation of prostaglandin secretion (2); negative regulation of catecholamine secretion (22); negative regulation of exocytosis (41); negative regulation of hormone secretion (112); negative regulation of neurotransmitter secretion (11); negative regulation of protein secretion (101)
